Organism: Homo sapiens
Source: Rat Genome Database disease ontology annotations
Evidence codes: IDA direct assay

Genes annotated directly (1):
- IL32 (interleukin 32): treatment, IDA PMID:29362599

Disease: chronic cervicitis
A cervicitis that is present for weeks or more.
Identifier: DOID:1513
Parent terms: is a cervicitis
